GO term: cell fate determination
Species: Gallus gallus
Database: Gene Ontology annotations
Description: The cellular developmental process involved in cell fate commitment that occurs after cell fate specification, in which a cell is irreversibly committed to a cellular developmental fate which is heritable on cell division.
Identifier: GO:0001709
Parent terms: is a cellular developmental process; part of cell fate commitment
Child terms with annotated genes: cell fate determination involved in pattern specification (1); cardiac cell fate determination (1)
Aspect: biological process
Evidence codes: ISS sequence or structural similarity; NAS non-traceable author statement

Genes annotated directly (2):
- GATA3 (GATA binding protein 3): involved in, ISS
- SHH (sonic hedgehog): involved in, NAS PMID:11336495

Further genes annotated to more specific terms (2):
ISL1 SOX2
